Set: BL8865 (PRKCA)
Species: Homo sapiens
Database: Harmonizome dataset NURSA Protein Complexes
Set type: protein complex
Association: protein-protein complex associations by identification of protein in complex recovered using IP-MS
Measurement: protein complex by immuno-precipitation followed by mass spectrometry

Genes (66):
PDHX, SF3B3, HSPA1B, RPLP1, TUBB6, HSPA6, TRIM33, HSPA2, RBBP7, ACTG2, TRIM21, MEGF8, DLST, TUBB, DDX17, DDX39A, TUBB2A, PHGDH, CAVIN1, SP1, EEF1G, HSPA5, VIM, TOP2A, FLACC1,
HSPA8, DLAT, TUBA3E, HSPB1, PCBP3, SEPTIN10, POLR2B, UBQLN4, TARDBP, NUCLEOLIN, SNRPD3, ZYX, RPL11, PRPH, MKI67, NUMA1, HNRNPK, MATR3, WDHD1, TUBB4B, RUVBL2, LMNA, HSP90AB1, FNDC11, POLR2H,
TRIP13, NCOR1, TUBA1C, DARS1, ALYREF, EXOSC10, UBA52, FLNA, POLDIP3, MAD1L1, SEPTIN9, PARP1, POLR2A, RPS8, DSP, MTA2
